Organism: Homo sapiens
Source: Enrichr library Rummagene transcription factors
Set type: gene sets mined from supplementary tables of open-access papers
Resource: https://rummagene.com/

Genes (298):
ACTN1, ACTN4, ADGRE2, ADGRE5, AFF1, AGRP, AKAP13, AKIRIN2, AKNA, AMZ2, ANKDD1A, ANKRD13D, ANP32A, ANP32CP, AP3M2, APBB1IP, APOLD1, ARAP1, ARHGAP25, ARHGDIB, ARHGEF1, ARHGEF2, ARID1A, ARRDC2, ATG16L2,
ATP6V0C, B2M, BAK1, BANP, BAX, BAZ2A, BCL11A, BCL3, BCL6, BCL9L, BTBD19, CAP1, CAPZB, CASTOR1, CCDC12, CCDC69, CCDC88C, CCDC97, CCND3, CD34, CD7, CD74, CDC42BPG, CDC42SE2, CELF2,
CEP295NL, CHST11, CLTC, CMTM7, CNOT6L, CRELD2, CRLF3, CROCC, CXCR4, CXXC5, CYFIP2, CYTH1, CYTIP, DAD1, DARS1, DEF6, DNAJB12, DNMT3A, DTNBP1, DUSP1, DYRK1A, EAPP, EDEM1, EIF1, ELF1,
EMP3, ERG, ERGIC1, ETS1, ETV6, EVI2B, FAM107B, FAM117A, FAM133A, FAM133B, FAM78A, FBXL5, FCHSD2, FMNL1, FNBP1, FNDC3B, FOXO3, FTH1, FYB1, GATAD2A, GLIPR2, GNAI2, GPR132, GRHPR, GSE1,
HABP2, HDAC7, HEXIM1, HIF1A, HIVEP2, HIVEP3, HK2, HNRNPF, ICAM2, IER2, IFITM2, IFITM3, IKZF1, IL16, INHBC, INPP4A, INPP5D, IPCEF1, IQSEC1, IRF1, IRF2, IRF2BP2, ITGA5, ITM2B, ITPRIP,
JMJD1C, KDM6B, KLHDC7B, LAPTM5, LASP1, LCP1, LCP2, LGMN, LIMK2, LITAF, LPAR5, LRCH1, LRRFIP1, MACF1, MAP2K3, MAPK13, MAPRE2, MBD6, MBNL1, MBP, MCFD2, MDM4, MEF2D, METTL2A, METTL2B,
MIDN, MKNK2, MNDA, MNT, MORN3, MTIF3, MYH9, MYO18A, MZB1, N4BP2L1, NAGK, NINJ1, NLRC5, NR1D1, NR4A2, NUP50, OGDH, ORAI2, P2RX1, PAG1, PALM2AKAP2, PBX3, PCBP1, PDE4B, PHF12,
PICALM, PIK3AP1, PIK3R1, PIK3R5, PKDCC, PLCG2, PLEK, PPP1R37, PPP2R5C, PPP3CC, PRDM2, PREX1, PRKCH, PRKCQ, PRR5L, PRRC2B, PSMA6, PSME3IP1, PTK2B, PTMA, PTP4A2, PTPRE, PTPRJ, PVRIG, PYHIN1,
RAB1A, RAB27A, RAC2, RAD51B, RAPGEF1, RARA, RASSF2, RASSF5, RCSD1, REL, RELT, RESF1, RHBDF2, RHOG, RHOH, RIPOR2, RNASET2, RPS6KA1, RREB1, S100A11, SACK1D, SAMSN1, SARAF, SASH3, SATB1,
SDE2, SEMA4D, SH2B3, SH3BGRL3, SH3BP2, SHISA5, SIPA1L2, SKI, SLA, SLC25A19, SLC26A8, SLC44A2, SMAP2, SNRK, SORL1, SPATA13, SPEN, SPTBN1, SRGN, SRSF5, ST3GAL1, STK10, STK17B, STK4, STT3B,
SUSD6, TBC1D2B, TBCC, TCIRG1, TGFBR1, TGFBR2, THEMIS2, TK2, TM9SF2, TMBIM1, TMEM131L, TMSB4X, TNFAIP8, TNFRSF14, TNFRSF1A, TOP2B, TPM4, TRA2B, TRABD, TRANK1, TRAPPC3, TRIM14, TRIM8, TSPAN14, UBAC2,
UNK, USP3, UTRN, UXS1, VANGL2, VPS37B, WDFY4, WIPF1, XCR1, XPO6, ZBTB25, ZBTB7A, ZC3H4, ZC3HAV1, ZDHHC19, ZFP36, ZFP36L2, ZHX2, ZMIZ1, ZMYND8, ZNF217, ZNF267, ZNF687

Gene set: PMC9288051-13046 2022 2428 MOESM6 ESM.xlsx-Super Enhancers In B-ALL1-CLOSEST GENE KMT2A
Study: PMC9288051
